negative regulation of cellular response to amino acid starvation
Saccharomyces cerevisiae S288C, Gene Ontology annotations

Any process that stops, prevents or reduces the frequency, rate or extent of a cellular response to amino acid starvation.

Identifier: GO:1903574
Synonyms: down regulation of cellular response to amino acid starvation; down-regulation of cellular response to amino acid starvation; downregulation of cellular response to amino acid starvation
Parent terms: is a negative regulation of response to nutrient levels; is a negative regulation of cellular process; is a regulation of cellular response to amino acid starvation
Regulates: negatively regulates cellular response to amino acid starvation
Aspect: biological process
Evidence codes: IMP mutant phenotype

Genes annotated directly (1):
- GCD1 (translation initiation factor eIF2B subunit gamma): involved in, IMP PMID:6351059
